SLC38A2
Homo sapiens, miEAA, NPInter mature

microRNAs (253):
hsa-miR-3168, hsa-miR-200b-5p, hsa-miR-5688, hsa-miR-367-3p, hsa-miR-195-3p, hsa-miR-23a-3p, hsa-miR-369-3p, hsa-miR-548i, hsa-miR-6807-3p, hsa-miR-365a-3p, hsa-miR-548c-3p, hsa-miR-28-3p, hsa-miR-1263, hsa-miR-203a-3p, hsa-miR-3139, hsa-miR-424-3p, hsa-miR-3148, hsa-miR-92b-3p, hsa-miR-424-5p, hsa-miR-19b-1-5p, hsa-miR-338-3p, hsa-miR-491-3p, hsa-miR-200c-3p, hsa-miR-379-3p, hsa-miR-374b-3p,
hsa-miR-30e-3p, hsa-miR-181a-3p, hsa-miR-655-3p, hsa-miR-548e-3p, hsa-miR-582-3p, hsa-miR-548a-5p, hsa-miR-31-3p, hsa-miR-200b-3p, hsa-miR-548j-5p, hsa-miR-1294, hsa-miR-16-1-3p, hsa-miR-1825, hsa-miR-4272, hsa-miR-186-3p, hsa-miR-26b-3p, hsa-miR-548l, hsa-miR-522-3p, hsa-miR-525-3p, hsa-miR-192-3p, hsa-miR-105-3p, hsa-miR-130b-3p, hsa-miR-1244, hsa-miR-1277-3p, hsa-miR-1909-3p, hsa-miR-144-3p,
hsa-miR-302d-3p, hsa-miR-520a-3p, hsa-miR-520g-3p, hsa-miR-296-3p, hsa-miR-553, hsa-miR-4262, hsa-miR-1257, hsa-miR-92a-1-5p, hsa-miR-374a-3p, hsa-miR-497-3p, hsa-miR-32-3p, hsa-miR-30c-1-3p, hsa-miR-141-3p, hsa-miR-520f-3p, hsa-miR-6893-3p, hsa-miR-193b-3p, hsa-miR-519c-3p, hsa-miR-142-3p, hsa-miR-300, hsa-miR-548w, hsa-miR-26a-2-3p, hsa-miR-502-5p, hsa-miR-219a-2-3p, hsa-miR-205-3p, hsa-miR-452-3p,
hsa-miR-129-2-3p, hsa-miR-30d-3p, hsa-miR-200a-3p, hsa-miR-301b-3p, hsa-miR-559, hsa-miR-659-3p, hsa-miR-154-3p, hsa-miR-375-3p, hsa-miR-4307, hsa-miR-150-3p, hsa-miR-503-3p, hsa-miR-138-2-3p, hsa-miR-376c-3p, hsa-miR-218-2-3p, hsa-miR-495-3p, hsa-miR-3163, hsa-miR-1229-3p, hsa-miR-4255, hsa-miR-548h-5p, hsa-miR-501-3p, hsa-miR-544a, hsa-miR-143-3p, hsa-miR-513a-3p, hsa-miR-363-3p, hsa-miR-633,
hsa-miR-3120-3p, hsa-miR-584-5p, hsa-miR-6835-3p, hsa-miR-1243, hsa-miR-4325, hsa-miR-136-3p, hsa-miR-466, hsa-miR-328-3p, hsa-miR-744-3p, hsa-miR-506-3p, hsa-miR-103a-2-5p, hsa-miR-101-3p, hsa-miR-302a-3p, hsa-miR-218-1-3p, hsa-miR-3122, hsa-miR-627-5p, hsa-miR-151b, hsa-miR-524-3p, hsa-miR-454-3p, hsa-miR-6088, hsa-miR-652-3p, hsa-miR-515-3p, hsa-miR-3202, hsa-miR-1183, hsa-miR-587,
hsa-miR-944, hsa-miR-643, hsa-miR-340-3p, hsa-miR-4295, hsa-miR-16-2-3p, hsa-miR-151a-3p, hsa-miR-152-3p, hsa-miR-4465, hsa-miR-25-3p, hsa-miR-455-3p, hsa-miR-708-3p, hsa-miR-600, hsa-miR-219a-1-3p, hsa-miR-33b-3p, hsa-miR-548n, hsa-miR-33a-3p, hsa-miR-130a-3p, hsa-miR-1269a, hsa-miR-146a-3p, hsa-miR-4263, hsa-miR-377-3p, hsa-miR-1297, hsa-miR-340-5p, hsa-miR-429, hsa-miR-519e-3p,
hsa-miR-649, hsa-miR-3145-3p, hsa-miR-381-3p, hsa-miR-1283, hsa-miR-516b-3p, hsa-miR-425-3p, hsa-miR-4282, hsa-miR-194-3p, hsa-miR-140-3p, hsa-miR-499a-3p, hsa-miR-4298, hsa-miR-3143, hsa-miR-487a-3p, hsa-miR-19a-3p, hsa-miR-5195-3p, hsa-miR-548b-3p, hsa-miR-155-3p, hsa-miR-409-3p, hsa-miR-335-3p, hsa-miR-3166, hsa-miR-217-5p, hsa-miR-26a-1-3p, hsa-miR-20a-3p, hsa-miR-579-3p, hsa-miR-873-5p,
hsa-miR-224-3p, hsa-miR-563, hsa-miR-490-3p, hsa-miR-762, hsa-miR-3134, hsa-miR-148a-3p, hsa-miR-362-3p, hsa-miR-1253, hsa-miR-425-5p, hsa-miR-3159, hsa-miR-410-3p, hsa-miR-183-3p, hsa-miR-323a-3p, hsa-miR-346, hsa-miR-376a-5p, hsa-miR-3198, hsa-miR-516a-3p, hsa-miR-520d-3p, hsa-miR-605-5p, hsa-miR-548t-5p, hsa-miR-1208, hsa-miR-548d-3p, hsa-miR-765, hsa-miR-380-3p, hsa-miR-3121-3p,
hsa-miR-507, hsa-miR-145-3p, hsa-miR-15b-5p, hsa-miR-376a-3p, hsa-miR-1302, hsa-miR-30b-3p, hsa-miR-22-3p, hsa-miR-759, hsa-miR-1252-5p, hsa-miR-518c-3p, hsa-miR-622, hsa-miR-4273, hsa-miR-376b-3p, hsa-miR-3167, hsa-miR-924, hsa-miR-4311, hsa-miR-19b-2-5p, hsa-miR-219a-5p, hsa-miR-494-3p, hsa-miR-193a-3p, hsa-miR-577, hsa-miR-302b-3p, hsa-miR-1279, hsa-miR-1298-5p, hsa-miR-664a-3p,
hsa-miR-767-3p, hsa-miR-29a-3p, hsa-miR-557, hsa-miR-3130-3p, hsa-miR-542-3p, hsa-miR-9-3p, hsa-miR-330-3p, hsa-miR-2116-3p, hsa-miR-1246, hsa-miR-181d-5p, hsa-miR-570-3p, hsa-miR-30a-3p, hsa-miR-1182, hsa-miR-301a-3p, hsa-miR-545-3p, hsa-miR-23b-3p, hsa-miR-629-3p, hsa-miR-7-2-3p, hsa-miR-146b-3p, hsa-miR-4770, hsa-miR-520h, hsa-miR-665, hsa-miR-182-3p, hsa-miR-181b-5p, hsa-miR-641,
hsa-miR-493-3p, hsa-miR-181c-3p, hsa-miR-148b-3p
